ago4
Homo sapiens, Harmonizome dataset GeneRIF Biological Term Annotations

argonaute RISC catalytic component 4. This gene encodes a member of the Argonaute family of proteins which play a role in RNA interference. The encoded protein is highly basic containing PAZ and PIWI domains, and it may play a role in short-interfering-RNA-mediated gene silencing. This gene is located on chromosome 1 in a cluster of closely related family members including argonaute 3, and eukaryotic translation initiation factor 2C, 1. [provided by RefSeq, Jul 2008] (NCBI Entrez Gene Database, 192670)

Set type: biological term
Association: gene-biological term associations from literature-supported statements describing functions of genes
Measurement: association by literature curation

Genes (4):
AGO1, AGO2, AGO3, AGO4
